Organism: Drosophila melanogaster
Source: FlyBase phenotype annotations (phenotypic class, or the anatomical structure affected)

Genes whose perturbation gives this phenotype (50):
- asrij (asrij): asrij<9> (third instar larval stage) PMID:22110713
- Atg1 (Autophagy-related 1): Atg1<Δ3D> PMID:20696708
- brm (brahma): brm<2> PMID:12454071
- Bx (Beadex): Bx<1> (wandering third instar larval stage) PMID:31819023; Bx<J> (wandering third instar larval stage) PMID:31819023
- cact (cactus): cact<7> PMID:12454071
- ced-6 (ced-6): ced-6<J26> PMID:19927123
- chb (chromosome bows): chb<2> PMID:20457764
- dlg1 (discs large 1): dlg1<A40.2> (larval stage) PMID:24582964
- dom (domino): dom<k08108> PMID:9826701
- Dronc (Death regulator Nedd2-like caspase): Dronc<51> (increased number) PMID:15572131
- drpr (draper): drpr<Δ5> PMID:19927123; drpr<Δ5> PMID:21592968
- E(bx) (Enhancer of bithorax): E(bx)<ry122> (increased number)
- eater (eater): eater<1> (increased number, larval stage) PMID:32009293; eater<1> PMID:25681394
- Elp3 (Elongator complex protein 3): Elp3<Ex1> PMID:21288872
- Galphaf (G protein alpha subunit f): Gαf<4B7> (third instar larval stage) PMID:24163435
- gcm (glial cells missing): gcm<hs.PB> (ectopic) PMID:9356176
- Gyc76C (Guanylyl cyclase at 76C): Gyc76C<KG03723> (third instar larval stage, conditional) PMID:32063902
- hop (hopscotch): hop<T42>; hop<Tum> PMID:12454071; hop<Tum> (third instar larval stage) PMID:20688956; 3 more
- Iswi (Imitation SWI): Iswi<1> (increased number); Iswi<2> (increased number)
- Itgbn (Integrin betanu subunit): Itgbn<1> PMID:21592968; Itgbn<2> PMID:21592968
- Lime (Linking immunity and metabolism): Lime<MI02952> (larval stage) PMID:31085193
- mtm (myotubularin): mtm<Δ77> PMID:20696708; mtm<z2-4747> PMID:20696708
- mxc (multi sex combs): mxc<G43> PMID:12454071; mxc<16a-1> PMID:12454071; mxc<1> PMID:12454071
- nAChRalpha6 (nicotinic Acetylcholine Receptor alpha6): nAChRα6<DAS2> (decreased number, larval stage) PMID:38035083; nAChRα6<DAS1> (decreased number, larval stage) PMID:38035083
- NimB5 (Nimrod B5): NimB5<SK1> (P-stage, increased number) PMID:32009293; NimB5<SK1> (increased number, third instar larval stage) PMID:32009293
- Nup154 (Nucleoporin 154kD): Nup154<2> PMID:10511559
- Ocrl (Oculocerebrorenal syndrome of Lowe): Ocrl<Δ4> (increased number, third instar larval stage) PMID:29028801
- PIP4K (Phosphatidylinositol 5-phosphate 4-kinase): PIP4K<29> (third instar larval stage) PMID:28507272
- prtp (pretaporter): prtp<Δ2> PMID:19927123; prtp<Δ1> PMID:19927123
- Pvf2 (PDGF- and VEGF-related factor 2): Pvf2<c06947> PMID:16651377
- Pvr (PDGF- and VEGF-receptor related): Pvr<c02195> PMID:11955438; Pvr<c02195> PMID:15708571; Pvr<ΔC.UAS.Tag:SS(hEFNB1),Tag:HA> PMID:15239955; 4 more
- Rab11 (Rab11): Rab11<N124I.UAS> (increased number, third instar larval stage) PMID:29028801
- Rab5 (Rab5): Rab5<S43N.UAS> (increased number, third instar larval stage) PMID:29028801
- Rab7 (Rab7): Rab7<Q67L.UASp.YFP> (increased number, third instar larval stage) PMID:29028801
- Rac2 (Rac2): Rac2<Δ> PMID:16098145
- Raf (Raf oncogene): Raf<11> PMID:12586708
- Ras85D (Ras oncogene at 85D): Ras85D<EY00505> (third instar larval stage, conditional) PMID:32063902
- Rho1 (Rho1): Rho1<1B> PMID:15699212; Rho1<1B> PMID:25739458
- rictor (rapamycin-insensitive companion of Tor): rictor<77A> (larval stage, heat sensitive) PMID:26054799; rictor<305A> (larval stage, heat sensitive) PMID:26054799
- RpS21 (Ribosomal protein S21): RpS21<k16814> PMID:10022917
- scrib (scribble): scrib<1> (larval stage) PMID:24582964
- Sin1 (SAPK-interacting protein 1): Sin1<e03756> (larval stage, heat sensitive) PMID:26054799
- srp (serpent): srp<2> (embryonic stage) PMID:9012522; srp<neo45> (embryonic stage) PMID:9025072; srp<neo45> (embryonic stage) PMID:9012522; 4 more
- Tl (Toll): Tl<10b> (increased number) PMID:15882582; Tl<10b> (increased number, larval stage) PMID:38035083; Tl<10b> PMID:12454071
- Toll-9 (Toll-9): Toll-9<KO> PMID:21386906
- trol (terribly reduced optic lobes): trol<null> PMID:21592968
- Tsp68C (Tetraspanin 68C): Tsp68C<+t3.0> PMID:15480416
- tub (tube): tub<2> PMID:12454071
- ytr (yantar): ytr<ΔP22> (increased number) PMID:15480416; ytr<5E24> (increased number) PMID:15480416
- Zfrp8 (Zinc finger protein RP-8): Zfrp8<M-1-1> (increased number, third instar larval stage) PMID:17522156; Zfrp8<SM206> (increased number) PMID:17522156; Zfrp8<M-1-1> PMID:17522156

Further genes annotated to more specific terms (124):
pall spen TM9SF4 l(2)k04308 Syt1 NimB1 crq step shn Fpps atos Cdc42 whd Ttd14 stg l(2)k07237 kni Qsox1 splo repo R705.1 brk Fkbp59 U2af38 ft
AIF Mad S l(2)k06019 LanB1 JhI-21 mrva Sec61alpha heca Trx2 hrg btl l(2)s4831 l(2)k03201 l(3)L5541 Bsg Sin3A for NimB4 jumu sl l(3)hem pic neur GlcAT-P
osp NimC4 lab PPO1 put tkv Aldh-III Stat92E Cyt-b5 DnaJ-1 Drice Zir sim CG32066 l(3)mbn Med sdt sn l(2)k08601 upd1 pnr Myb spag kay dpp
ebi Pez Su(H) PDZ-GEF wash corto Su(H)::Mmus\Rbpj shrb CG12744 PPO2 pkdt Swip-1 Ser lz ush Pcl twr rswl l(2)mbn N egh H C1GalTA MED1 Vps35
l(3)04069b Catsup snRNA:U6atac skd Rap1 CtBP Tmep Pcf11 bnl ClC-b fkh dome Bfc dl Nrg Sumo et Abi scw l(2)k12701 cher Mlf krz ecd

Phenotype: embryonic/larval hemocyte
Blood cell of the embryo or larva that is involved in the cellular immune response.
Identifier: FBbt:00001684
Synonyms: embryonic/larval blood cell; embryonic/larval haemocyte; larval hemocyte
Parent terms: is a hemocyte; part of larval circulatory system
Child terms with annotated genes: embryonic/larval plasmatocyte (69); lamellocyte (29); embryonic/larval crystal cell (86); larval sessile hemocyte (2); larval circulating hemocyte (1)
